Abnormal muscle fiber morphology
Homo sapiens, Human Phenotype Ontology gene annotations

Any abnormality of the skeletal muscle cell. Muscle fibers are subdivided into two types. Type I fibers are fatigue-resistant and rich in oxidative enzymes (they stain light with the myosin ATPase reaction), and type II fibers are fast-contracting, fatigue-prone, and rich in glycolytic enzymes (these fibers stain darkly). Normal muscle tissue has a random distribution of type I and type II fibers.

Identifier: HP:0004303
Synonyms: Abnormal muscle fibre morphology; Abnormal skeletal muscle fiber morphology; Abnormal skeletal muscle fibre morphology; Abnormality of muscle fibers; Abnormality of muscle fibres
Parent terms: is a Abnormal skeletal muscle morphology
Child terms with annotated genes: Ragged-red muscle fibers (74); Muscle fiber splitting (24); Centrally nucleated skeletal muscle fibers (68); Muscle fiber necrosis (14); Autophagic vacuoles (8); Deposits immunoreactive to beta-amyloid protein (8); Rimmed vacuoles (49); Abnormality of skeletal muscle fiber size (131); Abnormal sarcomere morphology (19); Skeletal muscle autophagosome accumulation (3); Abnormal muscle fiber protein expression (33); Central core regions in muscle fibers (5); Necklace skeletal muscle fibers (1); Abnormal muscle fiber-type distribution (84); Angulated muscle fibers (10); Hypertrophied muscle fibers (2); Muscle fiber atrophy (77); Increased endomysial connective tissue (42); Motheaten muscle fibers (1); Muscle fiber inclusion bodies (43)

Genes with this phenotype in their diseases (19):
- ANO5 (anoctamin 5): Anoctamin-5-related limb-girdle muscular dystrophy R12 (ORPHA:206549, frequent)
- CACNA1S (calcium voltage-gated channel subunit alpha1 S): Hypokalemic periodic paralysis (ORPHA:681, very frequent); Thyrotoxic periodic paralysis (ORPHA:79102, very frequent)
- CAV3 (caveolin 3): isolated elevated serum creatine phosphokinase levels (OMIM:123320)
- COL12A1 (collagen type XII alpha 1 chain): Ullrich congenital muscular dystrophy (ORPHA:75840, very frequent)
- COL6A1 (collagen type VI alpha 1 chain): Ullrich congenital muscular dystrophy (ORPHA:75840, very frequent)
- COL6A2 (collagen type VI alpha 2 chain): Ullrich congenital muscular dystrophy (ORPHA:75840, very frequent)
- COL6A3 (collagen type VI alpha 3 chain): Ullrich congenital muscular dystrophy (ORPHA:75840, very frequent)
- DNAJB6 (DnaJ heat shock protein family (Hsp40) member B6): DNAJB6-related limb-girdle muscular dystrophy D1 (ORPHA:34516, very rare)
- GABRA3 (gamma-aminobutyric acid type A receptor subunit alpha3): Thyrotoxic periodic paralysis (ORPHA:79102, very frequent)
- GLI3 (GLI family zinc finger 3): Greig cephalopolysyndactyly syndrome (OMIM:175700, occasional)
- KCNE3 (potassium voltage-gated channel subfamily E regulatory subunit 3): Hypokalemic periodic paralysis (ORPHA:681, very frequent)
- KCNJ18 (potassium inwardly rectifying channel subfamily J member 18): Thyrotoxic periodic paralysis (ORPHA:79102, very frequent)
- MYPN (myopalladin): Cap myopathy (ORPHA:171881, frequent)
- PABPN1 (poly(A) binding protein nuclear 1): Oculopharyngeal muscular dystrophy (ORPHA:270, very frequent)
- SCN4A (sodium voltage-gated channel alpha subunit 4): Hypokalemic periodic paralysis (ORPHA:681, very frequent)
- SNUPN (snurportin 1): muscular dystrophy, limb-girdle, autosomal recessive 29 (OMIM:620793, 1/1)
- TPM2 (tropomyosin 2): Cap myopathy (ORPHA:171881, frequent)
- TPM3 (tropomyosin 3): Cap myopathy (ORPHA:171881, frequent)
- UBA1 (ubiquitin like modifier activating enzyme 1): Infantile-onset X-linked spinal muscular atrophy (ORPHA:1145, very frequent)

Further genes annotated to more specific terms (292):
FUS SPTBN4 LRP4 MYH2 TTN SELENON MT-RNR1 PLEC CAVIN1 RNASEH1 RYR3 SLC25A12 TNNT1 MT-TC GDAP1 FDXR MYH14 ACTA1 SPEG NARS2 AIFM1 DMD LMOD3 MTM1 UNC45B
SGCB LYRM4 SORL1 ATP2A2 LAMA2 BCS1L MYL1 ACTN2 EARS2 MT-CO1 HNRNPDL CTBP1 PUS1 GNE SPG7 MT-TL1 MYH7 ISCU SLC25A32 TOR1AIP1 SDHA REEP1 MGME1 DNM2 TCAP
MT-CO3 COXFA4 SORD OBSCN COLQ ALS2 COQ2 TAMM41 ERLIN1 STIM1 JPH1 DYSF MYOT WSB2 KBTBD13 FBXL4 KLHL40 COX11 GYG1 POMGNT1 VRK1 YARS2 TEFM MT-CO2 CRYAB
CARS2 LAMP2 TMEM43 MT-ND5 PGAM2 DHX16 ABCD3 RILPL1 SPTLC2 DPAGT1 FLNC HNRNPA2B1 TWNK TRAPPC11 SYT2 DNM1L SYNE1 UNC13A PNPLA2 POPDC1 FHL1 NEK9 ATP13A2 GOLGA2 COQ5
PNPT1 CCDC174 COQ7 MYF6 PSEN2 SGCA MT-TS2 MT-TP ANXA11 ADGRG6 TBCK DARS2 POMK CFL2 TRMT2B RRM2B SIL1 MT-TN ALG14 MT-TI DYNC1H1 FKRP SUCLG1 TYMP MSTO1
MTMR14 AHCY GFER MT-TW SMN1 MT-TL2 POMT1 MT-ND2 KIF5A MAP3K20 FASTKD5 CHRNE SARS2 PFKM OPA1 POPDC3 DTNA BAG3 ALPK3 PLOD1 CHCHD10 NDUFS4 CHAT TNPO3 ADSS1
MT-ATP8 CLCN6 MT-ND6 LAMB2 HMGCS1 LIG3 UBQLN2 CPT2 POLG JAG1 TUBA4A LARGE1 NEFL TOMM40 MIEF2 HSPB8 CHRNB1 MT-TH MIPEP GOSR2 SQSTM1 SLC25A42 MT-TS1 SLC5A6 RYR1
TARDBP LRP12 SLC25A26 SMPX TRIP4 GIPC1 COL13A1 FXR1 MT-ND1 NUBPL DES BIN1 SCO2 CRPPA MATR3 NDUFB3 GFPT1 POLG2 MLIP LMNA VPS13A POLRMT ITGA7 NEB PLIN4
MYO18B HACD1 GMPPB GUK1 HNRNPK RFC4 MYL2 TK2 DPM3 PYROXD1 CASQ1 JAG2 MT-TK TRMT10C CNBP KCNA1 SIGMAR1 DGUOK STAC3 SLC12A6 CHKB DAG1 MICU1 VCP TNNC2
SPTLC1 VMA21 MEGF10 TRPV4 MT-TE THOC2 HMGCR KLHL41 NEFH HEXB TREM2 IFIH1 HNRNPA1 AGTPBP1 LRIF1 DST EMD RRM1 TRIM32 GYS1 PHKA1 CHRNA1 TRIM63 MT-ATP6 YME1L1
GGPS1 MB SGCG LDB3 FKBP14 MT-TV MT-ND4 PSEN1 ORAI1 SLC25A4 MT-CYB LPIN1 SYNE2 HPDL APP MT-TQ ASCC1 NOTCH2NLC CAPN3 MT-ND3 MUSK CCDC78 ALG2 MFN2 SPG11
KY EMILIN1 ALDOA LMOD2 POMT2 TOP3A FKTN AARS2 MT-TF TRMU APTX PPARG GARS1 RCC1 TIA1 TNXB PACSIN3
